GO term: actin filament bundle assembly
Species: Aspergillus nidulans FGSC A4
Database: Gene Ontology annotations
Description: The assembly of actin filament bundles; actin filaments are on the same axis but may be oriented with the same or opposite polarities and may be packed with different levels of tightness.
Identifier: GO:0051017
Parent terms: is a cellular component assembly; is a actin filament bundle organization
Child terms with annotated genes: parallel actin filament bundle assembly (1)
Aspect: biological process
Evidence codes: IBA biological aspect of ancestor; IEA electronic annotation

Genes annotated directly (3):
- ANIA_07707 (alpha-actinin, sarcomeric (f-actin cross linking protein)): involved in, IBA; IEA
- sac6 (fimbrin): involved in, IBA; IEA
- sepA: involved in, IBA
